Compounds and their targets, DGIdb
Organism: Homo sapiens

DIETHYL-2-TRIDECYLIDENEMALONATE: KAT2B (DTC)
DIETHYL-2-PENTADECYLIDENEMALONATE: KAT2B (DTC); EP300 (DTC)
LTK-14: KAT2B (inhibitor; GuideToPharmacology)
N-(3-AMINOPROPYL)-2-NITROBENZENAMINE: KAT2B (inhibitor; GuideToPharmacology)
H3-COA-20: KAT2B (inhibitor; GuideToPharmacology); EP300 (inhibitor; GuideToPharmacology)
6-DECYLSALICYLIC ACID: KAT5 (DTC); ALOX5 (DTC); KAT2B (DTC)
MG149: KAT8 (inhibitor; GuideToPharmacology); KAT5 (inhibitor; GuideToPharmacology)
HELATX1: KCNA1 (blocker; GuideToPharmacology)
κM-CONOTOXIN RIIIK: KCNA2 (blocker; GuideToPharmacology)
MARGATOXIN: KCNA2 (blocker; GuideToPharmacology); KCNA3 (blocker; GuideToPharmacology); KCNA1 (blocker; GuideToPharmacology)
Debio-0824: KCNA3 (TTD)
DALAZATIDE: KCNA3 (TTD)
VM24: KCNA3 (blocker; GuideToPharmacology)
HSTX1[R14A]: KCNA3 (blocker; GuideToPharmacology)
CORREOLIDE: KCNA3 (blocker; GuideToPharmacology)
WP1066: KCNA3 (blocker; GuideToPharmacology); STAT3 (inhibitor; GuideToPharmacology)
XEN-D0103: KCNA5 (TTD)
BMS-919373: KCNA5 (TTD)
XEN-D0101: KCNA5 (TTD)
BMS-394136: KCNA5 (TTD)
IQB-9302: KCNA5 (TTD)
DPO-1: KCNA5 (blocker; GuideToPharmacology)
S9947: KCNA5 (blocker; GuideToPharmacology)
MAST CELL DEGRANULATING PEPTIDE: KCNA6 (blocker; GuideToPharmacology)
α-DENDROTOXIN: KCNA6 (blocker; GuideToPharmacology)
3-BICYCLO[2.2.1]HEPT-2-YL-BENZENE-1,2-DIOL: KCNB1 (blocker; GuideToPharmacology)
RY796: KCNB2 (inhibitor; GuideToPharmacology); KCNB1 (inhibitor; GuideToPharmacology)
RY785: KCNB2 (inhibitor; GuideToPharmacology); KCNB1 (inhibitor; GuideToPharmacology)
GXTX-1E: KCNB2 (inhibitor; GuideToPharmacology); KCNB1 (inhibitor; GuideToPharmacology)
SHK TOXIN: KCNC2 (blocker; GuideToPharmacology)
MK-499: KCNH1 (blocker; GuideToPharmacology)
LY97241: KCNH1 (blocker; GuideToPharmacology); KCNH5 (blocker; GuideToPharmacology)
LOBELINE HYDROCHLORIDE: KCNH2 (DTC)
SJ000093004: KCNH2 (DTC)
NCG-C00093990-01: KCNH2 (DTC)
GNF-PF-2941: KCNH2 (DTC)
METHOXYVERAPAMIL HYDROCHLORIDE: KCNH2 (DTC)
TCMDC-124634: KCNH2 (DTC)
NCG-C00094300-01: KCNH2 (DTC)
MMV008455: KCNH2 (DTC)
